Organism: Homo sapiens
Source: Enrichr library Rummagene kinases
Set type: gene sets mined from supplementary tables of open-access papers
Resource: https://rummagene.com/

Genes (212):
ADCY9, NUDT16L1, WDR90, DNASE1, NLRC3, STUB1, DNAAF8, METTL22, CLEC16A, SNN, SLX4, NMRAL1, IGFALS, ANTKMT, CLDN6, PAM16, MSRB1, UQCC4, SNRNP25, CRAMP1, CCNF, MRPL28, GRIN2A, TVP23A, MEIOB,
RNF151, MCRIP2, TNP2, WDR24, SSTR5, CCDC78, CAPN15, FAHD1, FBXL16, PKD1, CIAO3, SOX8, BAIAP3, TRAP1, CREBBP, KREMEN2, PAQR4, AXIN1, ZSCAN10, DEXI, CIITA, EEF2KMT, ALG1, HBA1, UBALD1,
SEC14L5, KCTD5, POLR3K, GNG13, BICDL2, SHISA9, SRL, ZNF597, MEFV, TSC2, BRICD5, DNASE1L2, RHBDF1, PDPK1, PRSS33, HS3ST6, DNAJA3, CORO7, ZNF213, MRTFB, SNX29P2, NTN3, PKMYT1, TXNDC11, LUC7L,
PMM2, AMDHD2, ARHGDIG, PRSS21, TNFRSF17, HAGHL, IFT140, IFT38, MGRN1, TRAF7, TEDC2, LMF1, NHLRC4, OR1F2P, PRM1, ERCC4, TMEM186, RPUSD1, RPL3L, THOC6, HBQ1, TMEM204, NAA60, SNX29, ZNF205,
ABCA3, PTX4, NPW, PGAP6, PRM2, FLYWCH2, CARHSP1, SRRM2, ZNF263, FAM86B2, ZG16B, GNPTG, RBFOX1, MLST8, RMI2, GFER, MMP25, CACNA1H, PRSS41, CPPED1, NHERF2, ANKS3, NTHL1, RSL1D1, TELO2,
PRSS27, MSLN, SYNGR3, HCFC1R1, SPSB3, MAPK8IP3, ZC3H7A, ZNF598, METRN, TBC1D24, TFAP4, RGS11, PRSS22, CCDC154, PDPK2P, ABAT, PGP, TBL3, TSR3, MRPS34, HBZ, ROGDI, RAB11FIP3, GLIS2, NPRL3,
EME2, SOCS1, GSPT1, CDIP1, TPSG1, E4F1, FAM86B1, NUBP2, CLDN9, OR2C1, NAGPA, ATP6V0C, HBA2, ECI1, UNKL, TPSB2, RAB40C, PDIA2, METTL26, GREP1, TMEM114, EMP2, UBN1, TNFRSF12A, RPS2,
LITAF, TPSAB1, MPG, ELOB, RNPS1, NDUFB10, TEKT5, NME4, FLYWCH1, WFIKKN1, VASN, DECR2, NOXO1, HAGH, ZNF174, CHTF18, FAM234A, UBE2I, RHBDL1, ATF7IP2, OR1F1, PPL, ALG1L2, RAB26, PRR35,
PRM3, CASKIN1, GLYR1, JMJD8, PIGQ, HMOX2, RHOT2, HAPSTR1, CLCN7, NUBP1, NME3, USP7

Set: PMC5189935-pmed.1002201.s013.xlsx-HR-HER2- Deletion-16P13 3 ERBB2
Study: PMC5189935
